torsion dystonia 2
Mus musculus, Alliance of Genome Resources disease annotations

A dystonia that initially involves the distal limbs and later involves the neck, orofacial, and craniocervical regions, and has material basis in autosomal recessive inheritance of homozygous or compound heterozygous mutation in the hippocalcin (HPCA) gene on chromosome 1p35.

Identifier: DOID:0090038
Synonyms: dystonia musculorum deformans 2; dystonia musculorum deformans type 2; DYT2; HPCA-RELATED CONDITION; torsion dystonia 2, autosomal recessive; torsion dystonia 2, autosomal recessive type
Parent terms: is a autosomal recessive disease; is a Dystonia Musculorum Deformans
Evidence codes: IEA electronic annotation

Associated genes (1):
- Hpca (hippocalcin): implicated via orthology, IEA based on HPCA (Hsa)
